Dyskinesias, Seizures, and Intellectual Developmental Disorder
Homo sapiens, Rat Genome Database disease ontology annotations

Identifier: DOID:9007457
Synonyms: DYSEIDD; Dyskinesia, seizures, and intellectual developmental disorder; INTELLECTUAL DISABILITY-EPILEPSY-EXTRAPYRAMIDAL SYNDROME; NEDHELS; NEURODEVELOPMENTAL DISORDER WITH HYPOTONIA AND IMPAIRED EXPRESSIVE LANGUAGE AND WITH OR WITHOUT SEIZURES; Neurodevelopmental disorder with hypotonia, impaired expressive language, and with or without seizures
Parent terms: is a intellectual disability; is a visual epilepsy; is a epilepsy; is a Dyskinesias
Evidence codes: IAGP association of genotype and phenotype

Genes annotated directly (1):
- DEAF1 (DEAF1 transcription factor): IAGP from ClinVar; IAGP from OMIM; IAGP from ClinVar PMID:17576681; 2 more
